xanthinuria type II
Rattus norvegicus, Alliance of Genome Resources disease annotations

A xanthinuria characterized by deficiency of xanthine dehydrogenase and aldehyde oxidase that has material basis in homozygous or compound heterozygous mutation in the MOCOS gene on chromosome 18q12.

Identifier: DOID:0070453
Synonyms: combined deficiency of xanthine dehydrogenase and aldehyde oxidase; MOCOS-RELATED CONDITION; XAN2; xanthinuria type 2
Parent terms: is a xanthinuria
Evidence codes: IEA electronic annotation

Associated genes (1):
- Mocos (molybdenum cofactor sulfurase): implicated via orthology, IEA based on MOCOS (Hsa), Mocos (Mmu)
